Gene set: Melanoma SK-MEL-28 BTO:0002131 P001360
Species: Homo sapiens
Database: Enrichr library ProteomicsDB 2020
Set type: proteins with high abundance in a cell line or tissue by mass spectrometry
Resource: https://www.proteomicsdb.org/

Genes (522):
AARS2, ABAT, ABCB6, ABCD1, ABHD10, ABHD12, ABHD6, ACAA1, ACAD9, ACADVL, ACO2, ACOT1, ACOT7, ACSF2, ACSL3, ACSL4, ACTB, ADAT1, AGK, AGPS, AGTRAP, AHDC1, AIFM1, AKR1A1, ALDH1B1,
ALG12, ALG3, ALKBH7, ANK2, ANXA11, ANXA2, ANXA5, ANXA6, AP5B1, APOD, ARHGAP39, ARHGEF11, ARL6IP5, ARMC10, ARMC9, ARMCX2, ARSA, ASAH1, ASB9, ATAD3A, ATP10D, ATP1B3, ATP5F1A, ATP5F1B, ATP6AP1,
ATP6AP2, ATP6V0D2, ATP6V1A, ATP6V1E1, ATRN, B4GALT1, BAP1, BARD1, BCL11B, BCL2L13, BCOR, BCS1L, BDH1, BPNT2, C1QBP, C2orf69, CALR, CALU, CAMLG, CANX, CAPG, CAPS, CAPZA1, CASZ1, CBFA2T2,
CD109, CD276, CD320, CD81, CDK5RAP3, CEACAM1, CHCHD10, CHST14, CHTF18, CLSTN1, COLGALT1, COMT, COX20, CPNE1, CPQ, CPSF6, CRELD1, CSPG4, CSPP1, CTNNA2, CUTA, CYB5B, CYB5R1, CYB5R3, CYP20A1,
CYP27A1, DARS2, DDOST, DDRGK1, DDT, DDX1, DDX39B, DFFA, DGAT1, DHRS7, DHRSX, DHX34, DHX40, DIP2C, DNAJB11, DNAJC10, DNAJC16, DPP7, ECH1, ECI2, ECM1, EDEM3, EIF1B, EMC1, EMP3,
ENG, ENO1, ENPP1, EOGT, EPB41L3, EPC1, ERGIC2, ERLEC1, ERO1A, ERP29, ERP44, ESYT1, ETFA, EVI5, EXT2, FAAP100, FAR1, FARP2, FASTKD2, FASTKD5, FBXL20, FBXO11, FCER1G, FH, FIRRM,
FKBP10, FKBP7, FNDC3B, FUCA1, FUCA2, G6PC3, GALNT2, GBA1, GCAT, GDPD1, GFM1, GFM2, GGA1, GGCX, GGH, GGT7, GIPC2, GLA, GLB1, GLCE, GLRX2, GLRX5, GLS, GNA13, GNAI2,
GNB1, GNB2, GNPAT, GNPTAB, GNPTG, GOLGA2, GOLT1B, GPD2, GPNMB, GRAMD4, GTF2H1, GTF2H4, GTF2IRD1, GUF1, GXYLT1, GYPC, H6PD, HACL2, HADH, HADHA, HADHB, HARS2, HEXA, HEXB, HIBADH,
HIGD2A, HINT2, HMGCL, HNRNPK, HNRNPLL, HPS5, HSD17B10, HSD17B11, HSD17B12, HSD17B4, HSD17B7, HSP90AB2P, HSP90B1, HSPA12A, HSPA13, HSPA2, HSPA9, HSPD1, HTRA2, IARS2, ICAM1, IGF2R, IGSF8, IL1RAP, IRF2BPL,
ITGAV, ITGB5, ITGB8, ITM2C, KDM6A, KHSRP, KIAA0319L, KIAA2013, KPNA3, KPNB1, LAMB2, LAMP2, LAMTOR3, LARP6, LATS1, LDHA, LETM1, LGALS1, LGALS3BP, LMAN2L, LMF2, LMTK2, LONP1, LONP2, LPCAT4,
LRPPRC, LRRC59, LSM5, LZTS1, MAGED2, MAN1A2, MAN1B1, MAN2A2, MANSC1, MARS2, MCAM, MCCC2, MCM3, ME2, MELTF, METTL9, MFF, MFGE8, MGAT1, MGAT4B, MGAT5, MGRN1, MIMS1, MIMS2, MINPP1,
MLPH, MME, MMUT, MOB1A, MOGS, MOSPD2, MPDU1, MPV17, MREG, MTO1, NAGLU, NARS2, NCLN, NCSTN, NDEL1, NDFIP1, NDUFA11, NDUFS2, NELFCD, NF2, NFU1, NHLRC3, NOMO2, NPC1, NPLOC4,
NR2F2, NRCAM, NRP2, NT5DC2, NT5DC3, NT5E, NUBPL, NUCB1, NUCB2, NUDT19, NUP50, NUP62, OAT, OPA1, OSGEPL1, OSTC, P3H1, P4HA1, P4HB, PAM16, PBXIP1, PC, PCYOX1, PCYOX1L, PDIA3,
PDIA4, PDIA5, PDIA6, PDK1, PDK2, PDSS2, PECR, PEDS1, PEX26, PGK1, PHF12, PHF21A, PI4K2A, PICALM, PIGK, PIGS, PIGT, PIR, PITRM1, PKM, PLOD1, PLOD3, PLXNA1, PLXNA2, PMPCA,
PMPCB, PNPLA6, PNPLA8, POFUT1, POFUT2, POLDIP2, POLI, POLR1F, POMGNT1, PON2, PPOX, PPP1CC, PPP1R37, PPP2R1A, PPT1, PRAME, PREB, PRKACG, PRKAR1A, PROCR, PSPC1, PTBP1, PTCD1, PTPN9, PTPRG,
PYCR2, PYGB, PYGM, QPCT, QSOX2, RAB17, RAB7A, RARS2, RBFA, RCN2, RCN3, REST, RETSAT, RGL2, RNF13, RO60, RPN1, RPN2, RPS6KA5, RTN4, RUVBL1, RYR1, S100A1, S100B, SACM1L,
SCARB2, SCFD1, SCFD2, SCIN, SCYL3, SDCBP, SDF4, SEC61A1, SELENOI, SELENOO, SENP6, SETD1B, SF3A3, SFPQ, SGF29, SGK3, SIK2, SIL1, SIRPA, SLC12A9, SLC1A4, SLC1A5, SLC23A2, SLC25A11, SLC25A12,
SLC25A13, SLC25A3, SLC25A32, SLC25A4, SLC25A40, SLC25A5, SLC25A6, SLC27A1, SLC27A3, SLC35A2, SLC41A3, SLC4A7, SMPD1, SNTB2, SNX14, SNX18, SNX9, SORT1, SPARC, SPHK2, SREBF2, SRSF11, SSBP1, SSR1, SSR3,
ST3GAL4, ST3GAL6, STAM, STARD13, STOML2, STX16, STX7, STXBP1, SUMF2, TAMM41, TARS2, TBL1XR1, TBX3, TDRKH, THEM4, THNSL1, TIMM17A, TIMM50, TMCO1, TMEM161A, TMEM214, TMEM43, TMEM50A, TMEM68, TMF1,
TMX4, TNC, TNRC18, TNRC6C, TOLLIP, TOM1, TOMM6, TOMM70, TPCN1, TPP1, TPPP, TRERF1, TRIM33, TRIM4, TRIM59, TRMT2A, TRMU, TRPV2, TSPAN4, TTC21B, TUFM, TUSC2, TXN2, TXNDC5, UFL1,
UGGT1, UGGT2, UQCRC1, USP33, USP39, USP40, UXS1, VAMP3, VCP, VDAC1, VGF, VPS13D, VPS45, WARS2, WDFY1, WDR70, XPNPEP3, XRCC5, XRCC6, YARS2, YIPF2, ZBTB2
